Transcription factor: PROX1 (prospero homeobox 1)
Species: Homo sapiens
Database: ChEA3 tissue library, endocrine glands
Content: genes co-expressed with the factor in samples of this tissue

Co-expressed genes (300):
MAN1A1, F8, FLT4, ITGA8, TGFBR3, PLSCR4, WBP1L, ZBTB16, TNS1, CACNA2D1, LAMA2, SVEP1, ABCA8, MBNL3, WASF3, TLR4, PDE2A, DICER1, KCTD8, KBTBD11, IQSEC1, FZD4, ADH1B, ABCA5, IQCF3,
DCN, ACACB, SLC35F5, LPGAT1, TAS2R64P, FOXO1, MTRNR2L8, IGF1, TIMP4, PLD1, TBC1D4, RELN, IREB2, FGD5, TMOD1, CD302, FBXO31, LIFR, MRC1, PNMA8B, TSPYL3, SYNE3, BORCS7, DGKG, MTRNR2L1,
DDR2, RANBP3L, ZNF652, SELENOP, CEP68, RP11-673D15.7, PHKB, EPHB4, PELI2, TNXB, CYBRD1, INSR, GRIN2C, ALDH6A1, SEMA6A, ABLIM1, RBM47, EPS15, MAP3K5, SOX5, FZD5, PTPRB, RDX, GASK1B, ACE2,
LYVE1, TSHZ2, RP11-123C21.1, NFIA, RNF150, TCF4, HOOK3, NKD1, NEK1, KCNK2, CLASP1, GATA6, COBLL1, DEPP1, STARD13, TMEM245, A1CF, RP11-709A23.2, GIMAP6, LRP5, SLC16A10, WDFY2, GPAM, RPS3P7, AP000857.2,
GIMAP8, NEURL1B, IGF1R, RP11-47G11.2, SCARA5, CPEB4, KANK3, ABCA10, AAK1, F13A1, ZBTB44, TRDMT1, RP11-801G16.2, AGO1, ALDH2, RAB30, GHR, ANKRD26, AVPR1A, PHC3, CLDN5, MMRN1, NBEAL1, ANKS1A, PDGFRA,
FBXL7, RP11-231C18.3, GDPD4, LRP1, MAB21L2, MTRNR2L12, MOB3B, IVD, MTND4LP9, HSD17B11, ABCB11, TMT1A, FLRT2, CDON, AC024067.1, PTPN4, PGM5, RP11-351O1.4, TGFBR2, TNRC6B, HOXD8, TIMP3, ZC3H12C, PRDX3P4, PRKX,
NUDT4, RP11-454F8.2, ZNF521, RP11-95P9.1, PARM1, HMGN1P12, HSPG2, ELP1, SIGLEC8, DOC2B, SERPINA3, AOC3, TM2D1, SETDB2, AC010740.1, SLC16A9, EPHX2, LRRC19, KIAA1958, ANKRD44, H6PD, NEBL, CP, PTPRS, RP11-208G20.3,
CASZ1, DAAM2, ZBTB20, ASTN1, CBR4, ANK2, RP11-299A16.1, RASIP1, MED13L, PHACTR2, HIPK3, EFCC1, CEACAM1, ACOX1, GAS1, TRIM2, RAB11FIP1P1, C1S, RPS29P22, PLBD1, ZEB2, CHMP1B2P, AHCYL2, PRMT3, DEPTOR,
ARHGAP28, ADGRL2, NPR1, FKBP5, HMBOX1, PAPSS2, CCDC171, PANK1, PDGFD, CRTC3, RP11-411B6.6, KLF13, RP11-293K19.1, EVI5, RREB1, TEK, CEP85L, AC069063.2, TMEM47, ADGRV1, SHPRH, GALNT15, ADGRE2, RAPH1, RP3-468K18.7,
SPACA7, ARL5A, AC009065.1, AC117947.1, TBC1D16, FBLN5, FBXO21, IDH1, ETFDH, FXYD6, ABCA6, RGN, SASH1, METTL25, AC069063.1, RHOB, HMGB3P9, MRTFB, TEX47, RORA, IGSF11, UTY, NXNL2, AXIN2, PREX2,
RBMS3, RTP3, MICU3, TSC22D3, AKAP11, PEG3, CEP120, DCHS1, PCLO, CYYR1, SNTG2, TUBBP2, HLF, RAP1GAP, PPP1R16B, EDNRB, NDRG4, HOXD9, MCF2L2, TBX3, RP11-411G7.2, MTMR4, ACADSB, RP11-219A15.1, LPAR1,
CLN5, CD163, MAP3K15, RARRES1, MGARP, SMAD9, ALAS1, GK5, AOX1, FDXR, RP4-593M8.1, KIAA0825, CILK1, C11orf96, CEP44, RPL23A, SLC26A7, XYLT1, ZCCHC24, KCTD3, SAMHD1, MIGA1, PAFAH1B2, RPL13P4, RALGAPA1
